Organism: Homo sapiens
Source: Harmonizome dataset GeneSigDB Published Gene Signatures
Set type: PubMedID
Association: gene-PubMedID associations by PubMedID of publication reporting gene signature
Measurement: association by data aggregation

Genes (25):
APOB, BCL7A, CBLN1, CCNA2, CDH1, CDH3, CDK6, CHI3L2, CLIC2, CTSE, CYTIP, FRZB, GPD1, KMT2C, KRT13, LEFTY2, MAPK3, NPR1, NSD2, PCDH9, RAB2A, STAT4, SULT1E1, TFB1M, ZMYND8

Gene list: 15365572-Table4
Study: PMID:15365572
Link: http://genesigdb.org/genesigdb/signaturedetail.jsp?signatureId=15365572-Table4
